Organism: Homo sapiens
Source: Enrichr library Rummagene signatures
Set type: gene sets mined from supplementary tables of open-access papers
Resource: https://rummagene.com/

Labelled down (17):
- TSPAN8 (tetraspanin 8)
- GABRB1 (gamma-aminobutyric acid type A receptor subunit beta1)
- S100A4 (S100 calcium binding protein A4)
- SERPINH1 (serpin family H member 1)
- GNRH1 (gonadotropin releasing hormone 1)
- PSMA4 (proteasome 20S subunit alpha 4)
- FBLN5 (fibulin 5)
- FGFR4 (fibroblast growth factor receptor 4)
- ALAD (aminolevulinate dehydratase)
- CES3 (carboxylesterase 3)
- LIM2 (lens intrinsic membrane protein 2)
- ACAA2 (acetyl-CoA acyltransferase 2)
- RAMP2 (receptor activity modifying protein 2)
- LCT (lactase)
- IGFBP6 (insulin like growth factor binding protein 6)
- SLC25A11 (solute carrier family 25 member 11)
- EIF2AK1 (eukaryotic translation initiation factor 2 alpha kinase 1)

Gene set: PMC4128536-1755-8794-7-46-S1.xlsx-Terms For Down Regulated Gene-Unnamed 14
Study: PMC4128536
